# ZNF853 (zinc finger protein 853)

Organism: Homo sapiens
Source: ChEA3 tissue library, other lower GI
Content: genes co-expressed with the factor in samples of this tissue

Co-expressed genes (300):
ADGRL1, LRP3, LTBP4, ADAMTS7, CBX6, CCDC8, HTRA3, FMOD, LTBP3, PDLIM7, BIN1, ELN, SMO, NFIX, LOXL1, SMTN, BMP4, EMILIN1, MAGED2, SCARF2, RGMA, ZNF423, AHDC1, MEIS3, TGFB1I1,
APBB1, CD99L2, ANXA6, DCHS1, AEBP1, TPM2, C1QL1, MYL9, SNRPGP8, MSNP1, ADGRA2, KCNH2, PRR12, CFL1P4, ARHGEF40, NOTCH3, PSD, CHCHD3P1, GNAI2P1, NRXN2, NTN3, B4GALNT4, CNTFR, P3H3, ANGPTL6,
EFNB1, PCDHGC3, THRA, SOX12, RP11-350D17.3, TEAD3, LCN9, SDC3, RP11-467N20.7, HIC1, IQSEC1, JPH4, MRGPRF, TCF3, BTBD2, B4GALT2, EFS, ROR2, LIMS2, RP11-396C23.3, PLD3, NTN1, HLA-DRB8, PTMS, TUBB8P6,
RASL12, IGLON5, LRRC4B, EBF4, OBSL1, MDFI, GNAO1, FLT1P1, CHST14, FOXO6, SAR1AP1, EFEMP2, RP11-481K9.4, DBN1, SSXP10, CTB-60B18.23, SORCS2, LA16C-3G11.7, ATP5MC2P1, AMH, DAGLA, ZNF358, KANK2, GPC1, ADCY5,
FXYD6, CTD-2501O3.2, CDKN1C, CIC, FNDC1, GRIK5, SCAF1, OLFML3, AC005014.5, NUTM2F, DPP3P1, PRKACA, PALM, HSPB7, PACSIN3, PABPC1P10, IMPDH2, PITX1, ANKRD63, FAM20C, GRINA, RP11-355K23B.1, RAB34, GPR153, TUBB4BP7,
JPH2, MARVELD1, RP11-77P16.1, TRIM28, PHF2P2, AP2A1, CLIC1P1, WASF4P, RP11-286H14.4, FOXF2, MXD4, AC009502.1, HNRNPA1P18, RPLP0P11, EPHB4, CYP4F27P, KLHDC8B, PRR13P4, TSPAN9, GLIS2, LZTS2, DACT3, PDLIM1, GIPC3, DTX3,
GPSM1, LAMB2, NAB2, DYNLL1P3, HDAC5, RP11-524L6.2, RP11-147K6.2, ARL2BPP2, KLHDC3, MMP23B, EIF3F, CTA-714B7.4, PKMP2, MLXIP, TUBB6, RP11-615I2.3, SLC25A5P8, RPS7P6, SDC4P, IDUA, GDPD5, VDAC1P10, RP11-166J22.1, RPL7P5, RP11-759L5.2,
SRF, MRPL2P1, BMP1, RAB1C, OAF, COL6A2, COL4A6, CIZ1, BTF3P9, RP11-451J24.1, ENTR1P2, NDN, STMN3, MED24, PCED1A, TMEM8B, RAP1BP1, PIK3R2, RIN3, PLPPR3, ZYX, GDF10, RP13-75G22.1, NXN, SPEG,
RARG, CTDSP1, GTPBP6, RP11-241F15.9, RHBDF1P1, NCKAP5L, PRRC2A, RPS15AP9, RP11-815J4.5, GNG8, EEF1A1P15, H1-10, SMARCB1, RBPMS, FGD1, C1DP2, TSC22D4, SSBP4, CYCSP42, SCARA3, ZNF865, FXYD6P1, AC114755.4, RP11-28P17.3, SYDE1,
VEGFB, RP6-29D12.3, EEFSEC, MEGF8, TLE2, HSPA12B, SETD1A, PTH1R, FBXO17, RTL8C, PDK2, RPL36AP6, CSK, PPIL1P1, TGFB3, SLIT3, RP11-342M1.7, RP11-429H5.1, MAP7D1, RP11-672L10.5, NUCLEOLINP2, FAIM2, BAP1, GPR142, BTBD17,
FCF1P4, AC017079.3, RIC8A, COL16A1, AP000593.5, SLC24A3, HACL2, IRF2BP1, ZNF703, HNRNPA3P16, TMEM109, CCT4P1, VWA1, SHC1P1, AAR2, MLLT1, LLPAC-136A2.1, SLC22A17, SEPTIN9, OLFML2B, RPSAP23, CTD-2122P11.1, RP5-836E8.1, RP11-96C23.12, USP11,
NCS1, MICALL1, SH3GL1, PLPPR2, RPS15AP25, PNCK, CSNK1G2, RP11-329A14.2, RP11-434H6.2, C1QTNF5, RARRES2, EIF3B, RTL5, H6PD, DGCR2, PSKH1, ATP5F1BP1, ZFPM1, SNRPCP8, FEV, SERPINH1, F10, PCIF1, CDK4, RUSC2
